# immotile sperm

Organism: Mus musculus
Source: Mouse Genome Informatics, Mammalian Phenotype annotations of single-gene genotypes

complete absence of sperm motility

Genes whose perturbation gives this phenotype (49):
- Ggt1 (gamma-glutamyltransferase 1): Ggt1<tm1Zuk>/Ggt1<tm1Zuk> PMID:11089562
- Cfap58 (cilia and flagella associated protein 58): Cfap58<em1Fzh>/Cfap58<em1Fzh> PMID:32791035
- Mns1 (meiosis-specific nuclear structural protein 1): Mns1<tm1Jw>/Mns1<tm1Jw> PMID:22396656
- Armc2 (armadillo repeat containing 2): Armc2<em1Pfr>/Armc2<em1Pfr> PMID:30686508
- Golga2 (golgin A2): Golga2<tm1.2Baos>/Golga2<tm1.2Baos> PMID:28055014
- Trip13 (thyroid hormone receptor interactor 13): Trip13<Gt(RRB047)Byg>/Trip13<Gt(RRB047)Byg> PMID:17696610
- Prm1 (protamine 1): Prm1<tm1Eddy>/Prm1<+> PMID:11326282
- Lrrc46 (leucine rich repeat containing 46): Lrrc46<em1Cya>/Lrrc46<em1Cya> PMID:35955660
- Dnaaf5 (dynein, axonemal assembly factor 5): Dnaaf5<em1Slb>/Dnaaf5<em1Slb> PMID:37104040
- Armc3 (armadillo repeat containing 3): Armc3<em1Lukf>/Armc3<em1Lukf> PMID:34428398
- Cfap61 (cilia and flagella associated protein 61): Cfap61<em1Mngx>/Cfap61<em1Mngx> PMID:34792097
- Tssk3 (testis-specific serine kinase 3): Tssk3<em1Amsa>/Tssk3<em1Amsa> PMID:34623009; Tssk3<em2Amsa>/Tssk3<em2Amsa> PMID:34623009; Tssk3<em3Amsa>/Tssk3<em3Amsa> PMID:34623009
- Cfap69 (cilia and flagella associated protein 69): Cfap69<em1Fzh>/Cfap69<em1Fzh> PMID:30415212; Cfap69<tm1b(KOMP)Wtsi>/Cfap69<tm1b(KOMP)Wtsi> PMID:29606301
- Dnah2 (dynein, axonemal, heavy chain 2): Dnah2<em1(IMPC)Tcp>/Dnah2<em1(IMPC)Tcp> PMID:33968937
- Poc1b (POC1 centriolar protein B): Poc1b<em1Xjzha>/Poc1b<em1Xjzha> PMID:37070736
- Spag17 (sperm associated antigen 17): Spag17<tm1b(KOMP)Wtsi>/Spag17<tm1b(KOMP)Wtsi> PMID:29690537
- Fbxo7 (F-box protein 7): Fbxo7<tm1a(EUCOMM)Wtsi>/Fbxo7<tm1a(EUCOMM)Wtsi> PMID:30840666
- Tbc1d20 (TBC1 domain family, member 20): Tbc1d20<bs>/Tbc1d20<bs> PMID:3955134
- Cetn1 (centrin 1): Cetn1<tm1.1Wbae>/Cetn1<tm1.1Wbae> PMID:23641067
- Dynlt2b (dynein light chain Tctex-type 2B): Dynlt2b<em1Ktmr>/Dynlt2b<em1Ktmr> PMID:39827215
- repro50: repro50/repro50
- Cfap57 (cilia and flagella associated protein 57): Cfap57<em1Qsh>/Cfap57<em1Qsh> PMID:36752199
- Ccdc146 (coiled-coil domain containing 146): Ccdc146<em1Cya>/Ccdc146<em1Cya> PMID:38038747
- Prm2 (protamine 2): Prm2<tm1Eddy>/Prm2<+> PMID:11326282; Prm2<em1Hsc>/Prm2<em1Hsc> PMID:27833122; Prm2<em2Hsc>/Prm2<em2Hsc> PMID:27833122
- repro3: repro3/repro3 PMID:16920728
- repro2: repro2/repro2 PMID:16920728
- Cfap43 (cilia and flagella associated protein 43): Cfap43<em1Pfr>/Cfap43<em1Pfr> PMID:29449551
- Galnt3 (polypeptide N-acetylgalactosaminyltransferase 3): Galnt3<tm1Tok>/Galnt3<tm1Tok> PMID:23052838
- Acrbp (proacrosin binding protein): Acrbp<tm1Tba>/Acrbp<tm1Tba> PMID:27303034
- Rsph6a (radial spoke head 6 homolog A (Chlamydomonas)): Rsph6a<em1Osb>/Rsph6a<em1Osb> PMID:30185526; Rsph6a<em2Osb>/Rsph6a<em2Osb> PMID:30185526
- Ttll1 (tubulin tyrosine ligase-like 1): Ttll1<Gt(OST372941)Lex>/Ttll1<Gt(OST372941)Lex> PMID:20442420
- Dnah8 (dynein, axonemal, heavy chain 8): Dnah8<em1Osb>/Dnah8<em1Osb> PMID:32619401
- Prss50 (serine protease 50): Prss50<em1Cajj>/Prss50<em1Cajj> PMID:33913480
- Cfap65 (cilia and flagella associated protein 65): Cfap65<em1Yqt>/Cfap65<em1Yqt> PMID:34231842
- Drc7 (dynein regulatory complex subunit 7): Drc7<tm1.1Osb>/Drc7<tm1.1Osb> PMID:31961863
- Katnal2 (katanin p60 subunit A-like 2): Katnal2<m1Anu>/Katnal2<m1Anu> PMID:29136647
- Drc1 (dynein regulatory complex subunit 1): Drc1<em2Mngx>/Drc1<em2Mngx> PMID:34169321; Drc1<em3Mngx>/Drc1<em3Mngx> PMID:34169321
- AU040320 (expressed sequence AU040320): AU040320<tm1b(EUCOMM)Wtsi>/AU040320<tm1b(EUCOMM)Wtsi> PMID:29991750
- Dnah10 (dynein, axonemal, heavy chain 10): Dnah10<em1Yxc>/Dnah10<em1Yxc> PMID:34237282; Dnah10<em2Yxc>/Dnah10<em2Yxc> PMID:34237282
- Arl2bp (ADP-ribosylation factor-like 2 binding protein): Arl2bp<em1Visu>/Arl2bp<em1Visu> PMID:31425546
- repro21: repro21/repro21
- Ccdc183 (coiled-coil domain containing 183): Ccdc183<em1Osb>/Ccdc183<em1Osb> PMID:37882665
- Meig1 (meiosis expressed gene 1): Meig1<tm1Shpi>/Meig1<tm1Shpi> PMID:20004656
- swm2: swm2/swm2 PMID:16920728
- Mlxipl (MLX interacting protein-like): Mlxipl<tm1Kuy>/Mlxipl<tm1Kuy> PMID:34669700
- Pdcl2 (phosducin-like 2): Pdcl2<em1Ncvc>/Pdcl2<em1Ncvc> PMID:36278277
- Sirt1 (sirtuin 1): Sirt1<tm1Mcby>/Sirt1<tm1Mcby> PMID:12482959; Sirt1<tm2.1Mcby>/Sirt1<tm2.1Mcby> PMID:22006156
- Septin4 (septin 4): Septin4<tm1Hs>/Septin4<tm1Hs> PMID:15737931
- Iqcg (IQ motif containing G): Iqcg<tm1a(EUCOMM)Wtsi>/Iqcg<tm1a(EUCOMM)Wtsi> PMID:24849454

Identifier: MP:0020869
Parent terms: is a asthenozoospermia
